Organism: Xenopus laevis
Source: Gene Ontology annotations
Aspect: molecular function
Evidence codes: IEA electronic annotation; ISS sequence or structural similarity

Genes annotated directly (1):
- dcph1.L (damage control phosphatase 1 L homeolog): enables, ISS

Genes annotated directly: enables, IEA (37):
- alkbh8.S
- bud23.L
- carnmt1.S (carnosine N-methyltransferase 1 S homeolog)
- cskmt.L
- hemk1.L
- inmt.L (indolethylamine N-methyltransferase L homeolog)
- kiaa1456l.L (kiaa1456 like L homeolog)
- lcmt1.L
- lcmt1.S
- mettl13.S
- mettl14.L
- mettl4.S
- mettl5.L
- ndufaf5.L (NADH:ubiquinone oxidoreductase complex assembly factor 5 L homeolog)
- nnmt.L (nicotinamide N-methyltransferase L homeolog)
- nop2.L (NOP2 nucleolar protein L homeolog)
- nsun4.L
- nsun4.S
- pemt.L (phosphatidylethanolamine N-methyltransferase L homeolog)
- pmt.L
- pmt.S
- pnmt.L (phenylethanolamine N-methyltransferase L homeolog)
- pnmt.S (phenylethanolamine N-methyltransferase S homeolog)
- pnmtl.L (phenylethanolamine N-methyltransferase like L homeolog)
- pnmtl.S (phenylethanolamine N-methyltransferase like S homeolog)
- setd3.L
- setd3.S
- tmt1a.2.L
- tmt1a.3.L
- tmt1a.L
- tpmt.L (thiopurine S-methyltransferase L homeolog)
- trmt2a.L
- trmt2a.S
- trmt9b.L
- trmt9b.S
- XB5811292.S (uncharacterized XB5811292 S homeolog)
- XB5885669.L

Shown not to apply (1):
- dcph1.L : enables, ISS

Further genes annotated to more specific terms (125):
mettl16.L, tfb1m.L, suv39h2.S, hnmt.L, dot1l.S, hnmt.S, kmt2c.S, ntmt1.S, prmt8.S, dnmt3a.S, coq3.L, ehmt2.L, prmt1.L, emg1.S, comt.S, mettl1.L, kmt5b.S, kmt5a.S, trmt10a.L, camkmt.L, prmt6.S, suv39h2.L, prmt7.L, kmt2d.L, fbl.S,
gamt.L, setd7.L, zcchc4.S, trmt1.L, prdm6.S, prmt2.L, eef1akmt3.L, comt.2.S, ntmt2.S, mettl25b.L, kmt5b.L, nsun2.S, eef1akmt1.S, atpsckmt.S, as3mt.L, nsd2.S, trmt1l.S, smyd1.L, dph5.S, ftsj3.L, asmt.S, mettl9.L, setd1b.S, ntmt1.L, pcif1.S,
nsd2.L, setd1a.L, etfbkmt.S, emg1.L, pcmtd2.L, setdb2.S, nsd3.L, mettl3.L, trmt1.S, setd4.L, setd1a.S, XB5904899.L, nsd1.S, icmt.S, nsun5.L, setdb1.S, icmt.L, smyd2.S, setd6.L, pcmt1.L, kmt5c.S, ntmt2.L, eef1akmt2.S, dot1l.L, gamt.S,
setdb1.L, nsd1.L, ezh1.L, ezh2.S, prmt5.L, suv39h1.S, kmt5a.L, prmt9.L, antkmt.L, trdmt1.L, carm1l.L, mettl18.S, setd1b.L, kmt2a.L, ehmt1.L, kmt5c.L, trmt10b.S, trmt5.L, mettl6.L, XB5913776.L, ndufaf7.S, smyd5.L, prdm2.S, mettl9.S, trmt61b.L,
ezh1.S, trmt61a.L, mettl6.S, rnmt.L, smyd2.L, pcif1.L, prdm6.L, trmt10c.S, mrm3.L, prmt1.S, dnmt1.L, dnmt1.S, prmt3.S, suv39h1.L, dimt1.L, kmt2b.L, carm1.S, trmt10c.L, ezh2.L, kmt2a.S, as3mt.2.L, prmt5.S, XB5997770.L, setd2.L, hemk2.L

GO term: S-adenosylmethionine-dependent methyltransferase activity
Catalysis of the transfer of a methyl group from S-adenosyl-L-methionine to a substrate.
Identifier: GO:0008757
Synonyms: S-adenosyl methionine-dependent methyltransferase activity; SAM-dependent methyltransferase activity
Parent terms: is a methyltransferase activity
Child terms with annotated genes: phosphoethanolamine N-methyltransferase activity (2); phosphatidyl-N-methylethanolamine N-methyltransferase activity (1); DNA (cytosine-5-)-methyltransferase activity (4); phosphatidylethanolamine N-methyltransferase activity (1); protein C-terminal S-isoprenylcysteine carboxyl O-methyltransferase activity (2); protein-L-isoaspartate (D-aspartate) O-methyltransferase activity (3); nicotinamide N-methyltransferase activity (1); thiopurine S-methyltransferase activity (1); mRNA methyltransferase activity (9); rRNA methyltransferase activity (10); polyprenyldihydroxybenzoate methyltransferase activity (1); catechol O-methyltransferase activity (2); arginine N-methyltransferase activity (13); lysine N-methyltransferase activity (56); tRNA (guanine) methyltransferase activity (9); tRNA (adenine) methyltransferase activity (4); tRNA (cytidine) methyltransferase activity (3); acetylserotonin O-methyltransferase activity (1); protein-L-histidine N-tele-methyltransferase activity (3); protein C-terminal leucine carboxyl O-methyltransferase activity (2); tRNA (uracil(54)-C5)-methyltransferase activity, S-adenosyl methionine-dependent (2); guanidinoacetate N-methyltransferase activity (2); carnosine N-methyltransferase activity (1); amine N-methyltransferase activity (1); arsenite methyltransferase activity (2); protein-glutamine N-methyltransferase activity (3); histamine N-methyltransferase activity (2); 3-demethylubiquinol 3-O-methyltransferase activity (1); N-terminal protein N-methyltransferase activity (4); protein-L-histidine N-pros-methyltransferase activity (2); diphthine methyl ester synthase activity (1)
